intracellular manganese ion homeostasis
Pseudomonas aeruginosa PAO1, Gene Ontology annotations

A homeostatic process involved in the maintenance of a steady state level of manganese ions within a cell.

Identifier: GO:0030026
Synonyms: cellular manganese ion homeostasis
Parent terms: is a intracellular monoatomic cation homeostasis; is a manganese ion homeostasis
Aspect: biological process
Evidence codes: IBA biological aspect of ancestor; IEA electronic annotation

Genes annotated directly (3):
- PA3851 (hypothetical protein): involved in, IEA
- PA2910 (manganese efflux pump MntP): involved in, IBA
- PA0809 (divalent metal cation transporter MntH): involved in, IBA
